Organism: Xenopus laevis
Source: Alliance of Genome Resources disease annotations
Evidence codes: IEA electronic annotation

Associated genes (2):
- rnf31.L (ring finger protein 31 L homeolog): implicated via orthology, IEA based on RNF31 (Hsa)
- rnf31.S (ring finger protein 31 S homeolog): implicated via orthology, IEA based on RNF31 (Hsa)

Disease: immunodeficiency 115
A primary immunodeficiency disease that is characterized by the onset of symptoms of immune dysregulation in early infancy and that has material basis in homozygous or compound heterozygous mutation in the RNF31 gene on chromosome 14q11.
Identifier: DOID:0061081
Synonyms: IMD115; immunodeficiency 115 with autoinflammation
Parent terms: is a autosomal recessive disease; is a Hereditary Autoinflammatory Diseases
